# membrane hyperpolarization

Organism: Mus musculus
Source: Gene Ontology annotations
Aspect: biological process
Evidence codes: IBA biological aspect of ancestor; IEA electronic annotation; IMP mutant phenotype; ISO sequence orthology

The process in which membrane potential increases with respect to its steady-state potential, usually from negative potential to a more negative potential. For example, during the repolarization phase of an action potential the membrane potential often becomes more negative or hyperpolarized before returning to the steady-state resting potential.

Genes annotated directly (9):
- Kctd7 (potassium channel tetramerisation domain containing 7): involved in, IMP PMID:27742667; IBA
- Park7 (Parkinson disease (autosomal recessive, early onset) 7): acts upstream of or within, IMP PMID:16624565
- Kcna5 (potassium voltage-gated channel, shaker-related subfamily, member 5): involved in, IEA; ISO
- Casp1 (caspase 1): acts upstream of or within, IMP PMID:23028046
- Slc26a3 (solute carrier family 26, member 3): involved in, IMP PMID:21976599
- Kcnq3 (potassium voltage-gated channel, subfamily Q, member 3): acts upstream of or within, IMP PMID:19060215
- Kcnc2 (potassium voltage gated channel, Shaw-related subfamily, member 2): involved in, IMP PMID:17761775
- Cftr (CF transmembrane conductance regulator): involved in, IMP PMID:21976599
- Cacng2 (calcium channel, voltage-dependent, gamma subunit 2): acts upstream of or within, IMP (occurs in neocortex) PMID:9065835

Genes annotated directly: involved in, ISO (4):
- Atp1a1 (ATPase, Na+/K+ transporting, alpha 1 polypeptide)
- Cntf (ciliary neurotrophic factor)
- Kcnj10 (potassium inwardly-rectifying channel, subfamily J, member 10)
- Prkcz (protein kinase C, zeta)

Identifier: GO:0060081
Parent terms: is a regulation of membrane potential
